Eprp(WBbt:0006507)
Caenorhabditis elegans, WormEnrichr library Anatomic Associations WormBase 2018

Set type: genes associated with an anatomical structure

Genes (10):
elt-2 F22B7.9 F53H8.3 nhr-79 pax-3 pha-4 rsks-1 srh-2 tlp-1 unc-32
